Organism: Mus musculus (genes given as human orthologs)
Source: Harmonizome dataset MPO Gene-Phenotype Associations
Set type: phenotype
Association: gene-phenotype associations from phenotyping studies of knockout mice
Measurement: association by various assays depending on phenotype

Genes (14):
ADORA2A, BDNF, COMT, ESR2, GCNT4, GRN, HTR1B, IL6, LRTOMT, MAOA, NOS1, PTGER1, TPH2, ZEB1

Gene set: increased aggression towards males
when compared to controls, subjects exhibit greater than the normal level of domineering, assaultive posture and/or hostile physical action toward male mice (Mammalian Phenotype Ontology, MP_0001354)
Link: http://www.informatics.jax.org/searches/Phat.cgi?id=MP:0001354
